Set: Ventricular hypertrophy
Species: Homo sapiens
Database: Enrichr library DisGeNET
Set type: genes associated with a disease
Resource: https://www.disgenet.org

Genes (32):
ACE, AGL, AGT, AGTR1, APRT, ATF3, BMP10, BRAF, CACNA1D, CARD6, CHST3, FHL1, GPR101, GYG1, IRF1, LAMP2, LMNA, MYBPC3, NLRP3, NSMCE2, PKHD1, POMC, PRH1, PRH2, PRKAG2,
PTGS2, RPL5, SGCD, SLC25A20, SLC2A10, SPP1, TNNI3
